Set: Hypothyroidism
Species: Homo sapiens
Database: Enrichr library PheWeb 2019
Set type: genes mapped to variants associated with a trait
Resource: http://pheweb.sph.umich.edu/

Genes (25):
- LAMA4 (laminin subunit alpha 4)
- HLA-DRB1 (major histocompatibility complex, class II, DR beta 1)
- PTPN1 (protein tyrosine phosphatase non-receptor type 1)
- UBE2V2 (ubiquitin conjugating enzyme E2 V2)
- SF3A3 (splicing factor 3a subunit 3)
- CTLA4 (cytotoxic T-lymphocyte associated protein 4)
- FOXE1 (forkhead box E1)
- RSBN1 (round spermatid basic protein 1)
- HIP1 (huntingtin interacting protein 1)
- MTX2 (metaxin 2)
- HLA-DQB1 (major histocompatibility complex, class II, DQ beta 1)
- TRIB2 (tribbles pseudokinase 2)
- IGSF11 (immunoglobulin superfamily member 11)
- GBP5 (guanylate binding protein 5)
- HLA-DQA1 (major histocompatibility complex, class II, DQ alpha 1)
- XPA (XPA, DNA damage recognition and repair factor)
- COMMD10 (COMM domain containing 10)
- PIK3CB (phosphatidylinositol-4,5-bisphosphate 3-kinase catalytic subunit beta)
- HLA-DQA2 (major histocompatibility complex, class II, DQ alpha 2)
- PODXL (podocalyxin like)
- GBP6 (guanylate binding protein family member 6)
- PTPN22 (protein tyrosine phosphatase non-receptor type 22)
- HS6ST1 (heparan sulfate 6-O-sulfotransferase 1)
- SLC8A3 (solute carrier family 8 member A3)
- IPMK (inositol polyphosphate multikinase)
